# TRIAMCINOLONE ACETONIDE

Organism: Homo sapiens
Source: DSigDB
Evidence: approved drug, PubChem bioassay activity

Targets (8):
- NFE2L2 (NFE2 like bZIP transcription factor 2): Potency 0.0041 uM
- NR3C1 (nuclear receptor subfamily 3 group C member 1): Potency 0.0014 uM; Ratio Potency (uM) 0.00186744 uM; Ratio Potency (uM) 0.00231713 uM; IC50 0.00441 uM
- ABCC1 (ATP binding cassette subfamily C member 1 (ABCC1 blood group))
- CFTR (CF transmembrane conductance regulator)
- HSPB1 (heat shock protein family B (small) member 1)
- ESR1 (estrogen receptor 1): Potency 2.371 uM; Potency 11.9856 uM; Ratio Potency (uM) 22.9916 uM
- AR (androgen receptor): Potency 0.0022 uM; Potency 0.0054 uM; Potency 0.0067 uM
- CHRM4 (cholinergic receptor muscarinic 4)
